Set: TG(22:1(13Z)/16:0/22:5(4Z,7Z,10Z,13Z,16Z))
Species: Homo sapiens
Database: Harmonizome dataset HMDB Metabolites of Enzymes
Link: http://www.hmdb.ca/metabolites/HMDB51451
Set type: metabolite
Association: protein-metabolite associations by manual literature curation
Measurement: association by literature curation

Genes (34):
APOA1 APOA4 APOA5 APOB APOC3 APOE CD36 CEL CES1 CETP CPT1A CPT1B CPT2 DGAT1 DGAT2 LIPA LIPC LIPE LIPF LIPG LPL MGLL MOGAT1 MOGAT2 MOGAT3
MTTP P4HB PLB1 PNLIP PNLIPRP1 PNLIPRP2 PNPLA3 PNPLA4 SLC27A1
